# cis-stilbene-oxide hydrolase activity

Organism: Macaca mulatta
Source: Gene Ontology annotations
Aspect: molecular function
Evidence codes: IEA electronic annotation

Catalysis of the reaction: cis-stilbene oxide + H2O = (+)-(1R,2R)-1,2-diphenylethane-1,2-diol.

Genes annotated directly (1):
- EPHX1 (epoxide hydrolase 1): enables, IEA

Identifier: GO:0033961
Parent terms: is a epoxide hydrolase activity
